# diphthamide deficiency syndrome

Organism: Rattus norvegicus
Source: Rat Genome Database disease ontology annotations
Evidence codes: ISO sequence orthology

An inherited metabolic disorder characterized by global developmental delay, short stature, dysmorphic craniofacial features, and sparse hair that has material basis in deficient diphthamidylation of the eukaryotic translation Elongation Factor 2 protein (gene: EEF2).

Genes annotated directly (2):
- Dph1 (diphthamide biosynthesis 1): ISO from ClinVar PMID:25741868
- Eef2 (eukaryotic translation elongation factor 2): ISO from ClinVar PMID:25741868

Further genes annotated to more specific terms (2):
Dph2 Dph5

Identifier: DOID:0070476
Synonyms: craniofacial dysplasia-short stature-ectodermal anomalies-intellectual disability syndrome; DEDSSH; developmental delay with short stature, dysmorphic facial features, and sparse hair
Parent terms: is a autosomal recessive disease; is a hypotrichosis; is a Dwarfism; is a Developmental Disabilities; is a amino acid metabolic disorder
Child terms with annotated genes: diphthamide deficiency syndrome 1 (1); diphthamide deficiency syndrome 2 (1); neurodevelopmental disorder with short stature, prominent forehead, and feeding difficulties (1)
